Gene list: KYSE-510
Species: Homo sapiens
Database: Harmonizome dataset Sanger Dependency Map Cancer Cell Line Proteomics
Description: cell line derived from Esophageal Squamous Cell Carcinoma Tumour (Cell Model Passports, SIDM01026)
Link: https://cellmodelpassports.sanger.ac.uk/passports/SIDM01026
Set type: cell line
Association: gene-cell line associations by differential expression of genes across cell lines
Measurement: protein expression by mass spectrometry

Higher abundance (98):
- ADAR (adenosine deaminase RNA specific)
- ALDH3A2 (aldehyde dehydrogenase 3 family member A2)
- BANF1 (barrier to autointegration nuclear assembly factor 1)
- CCSER2 (coiled-coil serine rich protein 2)
- CDC5L (cell division cycle 5 like)
- CDK5RAP1 (CDK5RAP1 mitochondrial tRNA methylthiotransferase)
- CHTOP (chromatin target of PRMT1)
- COX6B1 (cytochrome c oxidase subunit 6B1)
- CPSF1 (cleavage and polyadenylation specific factor 1)
- CPSF2 (cleavage and polyadenylation specific factor 2)
- CREB1 (cAMP responsive element binding protein 1)
- CTNNA2 (catenin alpha 2)
- CTNNBL1 (catenin beta like 1)
- CTTN (cortactin)
- DHCR7 (7-dehydrocholesterol reductase)
- DLG1 (discs large MAGUK scaffold protein 1)
- DNMT3A (DNA methyltransferase 3 alpha)
- EBNA1BP2 (EBNA1 binding protein 2)
- EIF2S2 (eukaryotic translation initiation factor 2 subunit beta)
- ERH (ERH mRNA splicing and mitosis factor)
- FBXO2 (F-box protein 2)
- FDFT1 (farnesyl-diphosphate farnesyltransferase 1)
- FYTTD1 (forty-two-three domain containing 1)
- GALNT1 (polypeptide N-acetylgalactosaminyltransferase 1)
- GAR1 (GAR1 ribonucleoprotein)
- GATB (glutamyl-tRNA amidotransferase subunit B)
- GPC1 (glypican 1)
- HMG20A (high mobility group 20A)
- HMGCS1 (3-hydroxy-3-methylglutaryl-CoA synthase 1)
- KPNA1 (karyopherin subunit alpha 1)
- KRT15 (keratin 15)
- KTN1 (kinectin 1)
- LIN7C (lin-7 cell polarity scaffold C)
- LOC646626
- LRPPRC (leucine rich pentatricopeptide repeat containing)
- MAL2 (mal, T cell differentiation protein 2)
- MAN2C1 (mannosidase alpha class 2C member 1)
- MRPL44 (mitochondrial ribosomal protein L44)
- MRPL54 (mitochondrial ribosomal protein L54)
- MRPS35 (mitochondrial ribosomal protein S35)
- MTHFD2 (methylenetetrahydrofolate dehydrogenase (NADP+ dependent) 2, methenyltetrahydrofolate cyclohydrolase)
- NADSYN1 (NAD synthetase 1)
- NAT10 (N-acetyltransferase 10)
- NDUFA8 (NADH:ubiquinone oxidoreductase subunit A8)
- NDUFB10 (NADH:ubiquinone oxidoreductase subunit B10)
- NDUFS4 (NADH:ubiquinone oxidoreductase subunit S4)
- NDUFS5 (NADH:ubiquinone oxidoreductase subunit S5)
- NFRKB (nuclear factor related to kappaB binding protein)
- NGDN (neuroguidin)
- NR4A2 (nuclear receptor subfamily 4 group A member 2)
- NUP153 (nucleoporin 153)
- NUP210 (nucleoporin 210)
- NUP35 (nucleoporin 35)
- NUP54 (nucleoporin 54)
- NUP62 (nucleoporin 62)
- OPA1 (OPA1 mitochondrial dynamin like GTPase)
- PDE3A (phosphodiesterase 3A)
- PNKP (polynucleotide kinase 3'-phosphatase)
- PPFIA1 (PPFI scaffold protein A1)
- PPIG (peptidylprolyl isomerase G)
- PRPF40A (pre-mRNA processing factor 40A)
- PRPF6 (pre-mRNA processing factor 6)
- RAB30 (RAB30, member RAS oncogene family)
- RBM25 (RNA binding motif protein 25)
- RBM42 (RNA binding motif protein 42)
- RBM8A (RNA binding motif protein 8A)
- RBPMS (RNA binding protein, mRNA processing factor)
- RCC1 (regulator of chromosome condensation 1)
- RPRD1A (regulation of nuclear pre-mRNA domain containing 1A)
- RTN3 (reticulon 3)
- RTN4IP1 (reticulon 4 interacting protein 1)
- SCARB1 (scavenger receptor class B member 1)
- SF3B1 (splicing factor 3b subunit 1)
- SF3B2 (splicing factor 3b subunit 2)
- SLC39A10 (solute carrier family 39 member 10)
- SLC39A6 (solute carrier family 39 member 6)
- SLC3A2 (solute carrier family 3 member 2)
- SLC7A5 (solute carrier family 7 member 5)
- SMCHD1 (structural maintenance of chromosomes flexible hinge domain containing 1)
- SNRNP40 (small nuclear ribonucleoprotein U5 subunit 40)
- SNRNP70 (small nuclear ribonucleoprotein U1 subunit 70)
- SNRPA1 (small nuclear ribonucleoprotein polypeptide A')
- SNRPC (small nuclear ribonucleoprotein polypeptide C)
- SNRPD2 (small nuclear ribonucleoprotein D2 polypeptide)
- SYNE2 (spectrin repeat containing nuclear envelope protein 2)
- THOC3 (THO complex subunit 3)
- THOC5 (THO complex subunit 5)
- THOC6 (THO complex subunit 6)
- THRAP3 (thyroid hormone receptor associated protein 3)
- TMX1 (thioredoxin related transmembrane protein 1)
- TPR (translocated promoter region, nuclear basket protein)
- TRMT10C (tRNA methyltransferase 10C, mitochondrial RNase P subunit)
- USF1 (upstream transcription factor 1)
- USP14 (ubiquitin specific peptidase 14)
- UTP14A (UTP14A small subunit processome component)
- UTP23 (UTP23 small subunit processome component)
- YES1 (YES proto-oncogene 1, Src family tyrosine kinase)
- ZNF687 (zinc finger protein 687)

Lower abundance (99):
- AAMDC (adipogenesis associated Mth938 domain containing)
- ACAA2 (acetyl-CoA acyltransferase 2)
- ALDH3B1 (aldehyde dehydrogenase 3 family member B1)
- AMDHD2 (amidohydrolase domain containing 2)
- ANAPC10 (anaphase promoting complex subunit 10)
- ARHGEF40 (Rho guanine nucleotide exchange factor 40)
- ATP6V0A2 (ATPase H+ transporting V0 subunit a2)
- ATP9A (ATPase phospholipid transporting 9A)
- BAG4 (BAG cochaperone 4)
- BCL7B (BAF chromatin remodeling complex subunit BCL7B)
- C6orf120 (chromosome 6 open reading frame 120)
- C8orf33 (chromosome 8 open reading frame 33)
- CAMK2B (calcium/calmodulin dependent protein kinase II beta)
- CCDC93 (CCC complex scaffolding subunit CCDC93)
- CD320 (CD320 molecule)
- CDCA3 (cell division cycle associated 3)
- CHD1L (chromodomain helicase DNA binding protein 1 like)
- CIC (capicua transcriptional repressor)
- CNTNAP1 (contactin associated protein 1)
- COL17A1 (collagen type XVII alpha 1 chain)
- DCTN3 (dynactin subunit 3)
- DUS3L (dihydrouridine synthase 3 like)
- DYNLL1 (dynein light chain LC8-type 1)
- EIF2B4 (eukaryotic translation initiation factor 2B subunit delta)
- ELOA (elongin A)
- FAM184A (family with sequence similarity 184 member A)
- FAM186A (family with sequence similarity 186 member A)
- FBXO22 (F-box protein 22)
- FRG1 (FSHD region gene 1)
- FTH1 (ferritin heavy chain 1)
- FUNDC2 (FUN14 domain containing 2)
- GAMT (guanidinoacetate N-methyltransferase)
- GEMIN4 (gem nuclear organelle associated protein 4)
- GOSR1 (golgi SNAP receptor complex member 1)
- GPALPP1 (GPALPP motifs containing 1)
- HDAC3 (histone deacetylase 3)
- HESX1 (HESX homeobox 1)
- HMBS (hydroxymethylbilane synthase)
- ICMT (isoprenylcysteine carboxyl methyltransferase)
- KANK1 (KN motif and ankyrin repeat domains 1)
- KMT2D (lysine methyltransferase 2D)
- KTI12 (KTI12 chromatin associated homolog)
- MAN1A1 (mannosidase alpha class 1A member 1)
- MANSC1 (MANSC domain containing 1)
- MAP1B (microtubule associated protein 1B)
- MIEF1 (mitochondrial elongation factor 1)
- MIS18A (MIS18 kinetochore protein A)
- MPP2 (MAGUK p55 scaffold protein 2)
- MRI1 (methylthioribose-1-phosphate isomerase 1)
- MTRF1L (mitochondrial translation release factor 1 like)
- MUC2 (mucin 2, oligomeric mucus/gel-forming)
- MYL6B (myosin light chain 6B)
- NBR1 (NBR1 autophagy cargo receptor)
- NCDN (neurochondrin)
- NCKIPSD (NCK interacting protein with SH3 domain)
- NFKB2 (nuclear factor kappa B subunit 2)
- NUFIP1 (nuclear FMR1 interacting protein 1)
- OLR1 (oxidized low density lipoprotein receptor 1)
- OPTN (optineurin)
- PEX11B (peroxisomal biogenesis factor 11 beta)
- PEX13 (peroxisomal biogenesis factor 13)
- PHKA2 (phosphorylase kinase regulatory subunit alpha 2)
- PI4KA (phosphatidylinositol 4-kinase alpha)
- PLCG2 (phospholipase C gamma 2)
- POLR3F (RNA polymerase III subunit F)
- PPP2R5D (protein phosphatase 2 regulatory subunit B'delta)
- PREX1 (phosphatidylinositol-3,4,5-trisphosphate dependent Rac exchange factor 1)
- PSMG2 (proteasome assembly chaperone 2)
- PSMG4 (proteasome assembly chaperone 4)
- PTDSS2 (phosphatidylserine synthase 2)
- PTPN12 (protein tyrosine phosphatase non-receptor type 12)
- RBMS2 (RNA binding motif single stranded interacting protein 2)
- RNF20 (ring finger protein 20)
- RPL37A (ribosomal protein L37a)
- RXRB (retinoid X receptor beta)
- SCEL (sciellin)
- SERINC1 (serine incorporator 1)
- SPDL1 (spindle apparatus coiled-coil protein 1)
- SRA1 (steroid receptor RNA activator 1)
- SRSF2 (serine and arginine rich splicing factor 2)
- TAF7 (TATA-box binding protein associated factor 7)
- TBK1 (TANK binding kinase 1)
- TIMM8B (translocase of inner mitochondrial membrane 8 homolog B)
- TLN2 (talin 2)
- TM7SF3 (transmembrane 7 superfamily member 3)
- TP53BP2 (tumor protein p53 binding protein 2)
- TP53RK (TP53 regulating kinase)
- TRABD (TraB domain containing)
- TRAPPC5 (trafficking protein particle complex subunit 5)
- TRMT2A (tRNA methyltransferase 2A)
- TSPAN6 (tetraspanin 6)
- TSSC4 (tumor suppressing subtransferable candidate 4)
- TUB (TUB bipartite transcription factor)
- UCK2 (uridine-cytidine kinase 2)
- UQCC1 (ubiquinol-cytochrome c reductase complex assembly factor 1)
- VMA12 (vacuolar ATPase assembly factor VMA12)
- WDR81 (WD repeat domain 81)
- XPO6 (exportin 6)
- ZWILCH (zwilch kinetochore protein)
